UQCC4 (Homo sapiens): relations recorded in curated interaction databases

UQCC4 interacts with CHODL (BioGRID) [PMID 33961781]; CLMN (BioGRID) [PMID 33961781]; COX20 (IntAct/BioGRID) [PMID 28514442, 33961781]; UQCC2 (BioGRID) [PMID 33961781].